# ZIM3 (zinc finger imprinted 3)

Organism: Homo sapiens
Source: DoRothEA, low-confidence levels D and E
Confidence scale: A (highest, curated) to E (lowest, predicted from motifs or co-expression)

Confidence E, positive mode of regulation (417):
ACADS, ADAM9, ADGRE2, ADH1A, ADPGK, AGAP3, AGBL1, AKAP8, ANGPTL4, ANGPTL5, ANKEF1, ANKRD13A, ANKRD6, ANKS6, ARGLU1, ARHGAP32, ARHGAP9, ARHGEF7, ARMCX5, ASCC3, ATF3, ATP6AP1L, B3GAT1, B3GLCT, BCL9,
BEND2, BICC1, BMAL1, BTLA, BZW2, C1GALT1, C1QTNF9B, C6orf163, C8B, C8orf34, CASC3, CASP5, CASP8, CATSPER3, CATSPERB, CATSPERT, CCDC102B, CCDC60, CCDC7, CCDC87, CCNB1IP1, CCNL2, CCS, CD14, CD300C,
CD69, CDH19, CDKN2B, CELF1, CEMIP2, CEP104, CFAP20DC, CFLAR, CHAC2, CHD9, CHMP7, CHN2, CLDN12, CLEC18A, CLEC18B, CLEC18C, CLU, CNOT1, COLGALT1, COP1, COPG2, CRIPTO, CRMP1, CRX, CRYGN,
CSAD, CSDE1, CSH1, CSH2, CSNK1E, CST7, CTNNBL1, CTXN2, CUL4B, CUL9, CUX2, CXCL11, CYB561, CYB5R3, CYP27C1, DAB1, DCDC1, DDR1, DDX42, DDX56, DEFA1, DEFA3, DEFB132, DENND4A, DIS3L2,
DLST, DMBT1, DNAJA4, DNAJC21, DNPEP, DSG4, DYTN, DZIP1L, DZIP3, EEF1E1, EFCAB6, EFHC1, EIF5B, EMC7, ENG, EPB41L3, ESD, ESR1, ETV1, EYS, FAM13A, FAM163A, FAM194C, FAM47B, FANCM,
FGF12, FGF9, FOXB1, FOXN1, FOXP1, FSD1, GABPB2, GALNT13, GALNT15, GALNT6, GALNT9, GBA3, GGACT, GH1, GH2, GNE, GNL1, GOLGA8A, GPATCH2L, GPR82, GPRASP2, GRID1, GRWD1, GSTP1, GTSE1,
GUCY2C, GUF1, HAUS6, HCFC2, HEPACAM, HMGCR, HNRNPF, ICA1, IFIH1, IFNK, IFT70A, IGFLR1, IL17F, IL17RD, IL37, INPP5A, INPP5E, INSIG2, IRF5, ITM2C, IZUMO2, JADE2, JMJD1C, KAZN, KCNIP4,
KCNJ3, KIF1A, KIF26B, KIF7, KLRF1, KRABD4, KRT34, LAPTM4A, LCN8, LGALS13, LGALS14, LIG1, LIPF, LLPH, LRP1, LRP1B, LRRC27, LTB4R, LURAP1L, LYSMD4, LYZL6, MACROD2, MAEL, MAMLD1, MAP3K5,
MAPK10, MBTPS2, MDS2, MECOM, MEF2A, MEIOSIN, MFN1, MGAT4D, MLLT3, MOG, MRPL37, MS4A13, MSANTD1, MSGN1, MTERF2, MTHFD2L, MTRNR2L7, MYCBP2, MYO15A, MYO16, MYO5A, NAIP, NAT1, NCKAP1L, NCOA7,
NEB, NHSL1, NICN1, NPHP3, NR1H4, NRG3, NSD2, NT5C3A, NUP98, NWD1, OAF, OFD1, OGDHL, OR13G1, OR1I1, OR2D2, OR2T1, OR51M1, OR52E6, OR5K1, OR5M10, OR5W2, OR6C65, OR8B12, OR8U1,
OSBP, OSBPL9, OXR1, PARP14, PARP15, PARP6, PATE1, PATJ, PBRM1, PCBP3, PCNX2, PDE1A, PDS5B, PEX5L, PF4V1, PFDN4, PGK1, PHF13, PHLDB2, PI3, PIK3CD, PIK3R1, PIP4K2B, PKD2, PLA2G6,
PLD1, PLEKHH1, PLEKHM3, PLK5, POGLUT3, POPDC3, PPARG, PPP1CB, PPP6C, PPTC7, PRB4, PRH2, PRKACB, PRKAR1B, PRMT6, PRR14L, PRR27, PSORS1C1, PTK7, PTPN3, R3HDM2, RAB3GAP1, RABGAP1L, RAPGEF2, RASGRF2,
RBM11, RNF14, RNF38, RNPC3, RRAGA, RRP12, RSPH4A, RUNDC3B, RXFP2, SASH1, SAXO1, SCAPER, SCGB1D2, SELENOP, SELPLG, SERPINB3, SERPINB4, SEZ6L, SFTPB, SFXN5, SHANK2, SHROOM4, SIK3, SLAMF6, SLC12A1,
SLC13A3, SLC15A1, SLC16A4, SLC22A13, SLC22A25, SLC26A3, SLC35A3, SLC36A1, SLC5A1, SLC66A1LP, SLC7A14, SLC7A2, SLC7A8, SLCO1B7, SMIM35, SMNDC1, SMPX, SMR3B, SNRNP27, SNX20, SNX25, SORBS1, SORBS2, SOS1, SPARC,
SPATA31A6, SRI, SRP72, SWT1, TADA2A, TAFAZZIN, TAOK3, TASOR, TBC1D3H, TBC1D3L, TBCCD1, TCEAL8, TCF25, TCF7L2, TENT5B, TGFBR3, THBS1, THNSL2, THSD1, TLE2, TM2D2, TM9SF2, TMEM191B, TMEM191C, TMEM196,
TMEM232, TMEM247, TNFSF15, TNIP3, TOPAZ1, TOPORS, TP53BP1, TRAPPC3L, TRAPPC9, TRGC1, TRIM34, TRMT1L, TSBP1, TSFM, TTC19, U2AF1L4, UBR4, UBXN11, ULBP3, UPB1, UPRT, USP30, USP40, UTP4, UTY,
VWA3A, WDFY3, WDR48, WNK2, WNT2B, XKR3, YKT6, YWHAH, ZFP62, ZIC1, ZMYM2, ZNF280D, ZNF449, ZNF521, ZNF573, ZNF674, ZSCAN26
